# catalytic activity, acting on a tRNA

Organism: Homo sapiens
Source: Gene Ontology annotations
Aspect: molecular function
Evidence codes: IDA direct assay; IEA electronic annotation

Catalytic activity that acts to modify a tRNA.

Genes annotated directly (2):
- ANKZF1 (ankyrin repeat and zinc finger peptidyl tRNA hydrolase 1): enables, IDA (has input Peptidyl-tRNA; has output tRNA precursor; has input protein) PMID:30244831; IDA (has input Peptidyl-tRNA; has output tRNA precursor; has input protein) PMID:31011209; IDA (has input Peptidyl-tRNA; has output tRNA precursor; has input protein) PMID:32075755
- PRORSD1P (prolyl-tRNA synthetase associated domain containing 1, pseudogene): enables, IEA

Further genes annotated to more specific terms (158):
AARS1, AARS2, AARSD1, ADAD1, ADAD2, ADAR, ADARB1, ADARB2, ADAT1, ADAT2, ALKBH1, ALKBH7, ALKBH8, ANG, ATE1, BCDIN3D, CARS1, CARS2, CDK5RAP1, CDKAL1, DALRD3, DARS1, DARS2, DTD1, DTD2,
DTWD1, DTWD2, DUS1L, DUS2, DUS3L, DUS4L, EARS2, ELAC1, ELAC2, ELP3, EPRS1, ETF1, FARS2, FARSA, FARSB, FTO, FTSJ1, GARS1, GATB, GGT1, GGT5, GTPBP3, HARS1, HARS2, Homo sapiens (human) HSALNT0375532,
Homo sapiens (human) HSALNT0375533, Homo sapiens (human) ncRNA, Homo sapiens (human) ribonuclease P RNA component H1, IARS1, IARS2, KARS1, LARS1, LARS2, LCMT2, LRRC47, MARS1, MARS2, METTL1, METTL2A, METTL2B, METTL6, METTL8, MRPL58, MTFMT, MTO1, MTRFR, NARS1, NARS2, NAT10, NSUN2,
NSUN3, NSUN6, NT5C3A, OSGEP, OSGEPL1, PARS2, POP1, POP4, POP5, POP7, PRORP, PSTK, PTRH1, PTRH2, PTRHD1, PUS1, PUS10, PUS3, PUS7, PUSL1, QARS1, QRSL1, QTGAL, QTMAN, QTRT1,
QTRT2, RARS1, RARS2, RPP14, RPP21, RPP25, RPP30, RPP38, RPP40, RPPH1, RPUSD1, RPUSD2, RPUSD4, SARS1, SARS2, SEPSECS, TARBP1, TARS1, TARS2, TARS3, THG1L, THUMPD2, THUMPD3, TRDMT1, TRIT1,
TRMO, TRMT1, TRMT10A, TRMT10B, TRMT10C, TRMT11, TRMT13, TRMT1L, TRMT2A, TRMT2B, TRMT44, TRMT5, TRMT61A, TRMT61B, TRMT9B, TRMU, TRNT1, TRPT1, TRUB1, TRUB2, TSEN2, TSEN34, TYW1, TYW1B, TYW2,
TYW3, TYW5, VARS1, VARS2, WARS1, WARS2, YARS1, YARS2

Identifier: GO:0140101
Parent terms: is a catalytic activity, acting on RNA
Child terms with annotated genes: peptidyltransferase activity (2); tRNA 2'-phosphotransferase activity (2); aminoacyl-tRNA deacylase activity (13); peptidyl-tRNA hydrolase activity (6); arginyl-tRNA--protein transferase activity (1); methionyl-tRNA formyltransferase activity (1); tRNA-specific ribonuclease activity (21); CCA tRNA nucleotidyltransferase activity (1); aminoacyl-tRNA ligase activity (41); tRNA methyltransferase activity (33); tRNA guanylyltransferase activity (1); tRNA-specific adenosine deaminase activity (7); tRNA-guanosine(34) queuine transglycosylase activity (2); tRNA-uridine aminocarboxypropyltransferase activity (2); tRNA-queuosine(34) beta-mannosyltransferase activity (1); tRNA dihydrouridine synthase activity (4); tRNA-2-methylthio-N(6)-dimethylallyladenosine(37) synthase activity (1); tRNA (N(6)-L-threonylcarbamoyladenosine(37)-C(2))-methylthiotransferase activity (1); L-seryl-tRNA(Sec) kinase activity (1); glutaminyl-tRNA synthase (glutamine-hydrolyzing) activity (2); tRNA cytidine N4-acetyltransferase activity (1); tRNA dimethylallyltransferase activity (1); tRNA-5-taurinomethyluridine 2-sulfurtransferase activity (1); tRNA N(6)-L-threonylcarbamoyladenine synthase activity (2); O-phosphoseryl-tRNA(Sec) selenium transferase activity (1); tRNA-4-demethylwyosine synthase activity (2); tRNA 4-demethylwyosine alpha-amino-alpha-carboxypropyltransferase activity (1); tRNA(Phe) (7-(3-amino-3-carboxypropyl)wyosine37-C2)-hydroxylase activity (1); tRNA pseudouridine synthase activity (10); tRNA uridine(34) acetyltransferase activity (1); tRNA-queuosine(34) galactosyltransferase activity (1); CCACCA tRNA nucleotidyltransferase activity (1); tRNA 5-taurinomethyluridine synthase activity (2); 2-oxoglutarate-dependent tRNA 5-methylcytidine formyltransferase activity (1); tRNA demethylase activity (3)
